Organism: Homo sapiens
Source: ChEA3 tissue library, all tissues
Content: genes co-expressed with the factor in samples of this tissue

Co-expressed genes (300):
SCD5, PTPRZ1, PMP2, SLC1A3, ATP1B2, SYT11, GPM6B, PHYHIPL, PCDHGC3, FAM181B, SOX8, OLIG1, TCF12, NRCAM, NCAN, KCNJ10, CSPG5, COLGALT2, OLIG2, COL20A1, APC, SALL3, BCAN, BCHE, ZNF560,
SCN1A, LRIG1, QKI, ATP1A2, AQP4, LRP4, MAP2, TRIM9, RFTN2, CORO2B, SPATA6, NLGN3, C3orf70, PFN2, CTNND2, GPRC5B, ADAM22, WSCD1, BAALC, KLHDC8A, LHFPL3, FXYD6, SRI, DCLK2, DTNA,
TRIB2, SEZ6L, MEGF11, ATP6V0E2, TNR, SLC35F1, GABBR1, DBI, ADCYAP1R1, TMEM132B, SMOC1, CLIP3, GFAP, CADM4, SALL1, NDRG2, S100B, HEPN1, CADM2, FAM131B, DIRAS2, KCNA2, TSPAN7, GRIK3, DCLK1,
IGDCC4, PJA2, SEMA6D, SEPTIN7, ABAT, GRIA4, B3GAT1, GPR37L1, C1QL1, WASF3, NDRG4, MLC1, NLGN1, SLC22A17, MAPK8IP1, C1GALT1P1, THRA, HIP1, FGF1, PON2, NRXN2, RNF180, FAM168A, MMP16, LSAMP,
PLEKHB1, MAML2, ANK2, GRIA2, SPARCL1, GDF1, ARNT2, SGCB, FAM171B, FUT9, SLC6A1, EPN2, KIF1B, POU3F3, CERS1, DLL3, SNTG1, MTSS2, RGMA, PSD3, RP11-58A17.3, SCG3, CACNG7, ARHGAP21, ADGRB1,
SCRN1, DLGAP1, RAB3IP, GPR158, TMEM100, TMOD2, KCNQ2, TAFA5, GRM4, SHC3, NRXN1, TTYH1, APBB2, SRGAP2C, PIANP, PDZPH1P, APC2, PREPL, KIF1A, HAT1, BEST3, TCF4, SLC1A2, ETV5, KCND2,
PTN, NLGN4X, NDP, AC005477.1, STXBP1, TUBB4A, CNKSR2, NPAS3, GRIA3, ZDHHC22, FAM13C, USP9YP14, CALM1, ZNF90P2, RND2, PGBD3, KCNC1, CDK2AP1, SCAMP5, NOVA1, PNMA2, ABI2, NLGN2, RFX4, ARHGAP12,
BBS2, SLC25A18, TET1, ENO2, DNER, CADM3, LDLRAD3, GRID1, GAREM2, NCAM1, TMEM151B, CBLN3, ACSBG1, NCKAP1, PSD2, SNAP25, ACSL6, CDH20, PAQR6, SDC3, ZEB1, SLC4A4, NLGN4Y, SNAP91, CRISPLD1,
GALNT13, CLU, TSPAN3, RUFY3, SEPTIN3, NXPH3, PTPRD, ATP6V1G2, MAP1A, FEZ1, C14orf132, UNC13A, CLVS2, MMD2, GDI1, GNAO1, RAPGEF4, SOX2, NKAIN4, FZD3, HMGCS1, SRGAP2B, SNCAIP, KLHL4, ZBTB18,
SPRED1, MEGF10, NFIX, CNN3, RP11-189G24.2, MAPK4, ATP1A3, ZCCHC24, CLIP2, ANOS1, RAB31, GABRD, AIF1L, FAIM2, DGKG, RPH3A, ELOVL2, DDR1, DCTN4, DIPK1C, LRRN1, PDZD4, KCNJ9, MAGI1, SRR,
TTBK1, LUZP2, TMT1B, RGS6, YWHAE, LRRTM2, NDFIP1, SOX9, BOLA2P3, PHLPP1, RP5-1187M17.10, SLAIN1, SEMA6A, STX1B, APLP1, VSNL1, ITGB8, ALDH7A1, MARCKS, ARL6IP1, DOCK3, DPP6, SOX6, ATP13A4, SLC12A5,
APBA2, PDGFRA, MYEF2, SLC4A10, MAPT, POU3F2, SP8, ST8SIA3, SRGAP2, CDC42BPA, FBXO21, ADGRB2, APBB1, UNC80, VIPR2, FOXG1, MDGA1, RAP2A, ARHGEF4, SH3GL2, FRMD5, KNDC1, SEPTIN2, CKB, SLC6A17

Transcription factor: ETV1 (ETS variant transcription factor 1)
